carboxylic acid transmembrane transport
Sus scrofa, Gene Ontology annotations

The process in which carboxylic acid is transported across a membrane.

Identifier: GO:1905039
Parent terms: is a carboxylic acid transport; is a transmembrane transport
Child terms with annotated genes: uronic acid transmembrane transport (1); UDP-glucuronate transmembrane transport (3); aspartate transmembrane transport (17); creatine transmembrane transport (3); L-ascorbic acid transmembrane transport (2); pantothenate transmembrane transport (1); proline transmembrane transport (8); tricarboxylic acid transmembrane transport (2); lactate transmembrane transport (5); aldonate transmembrane transport (1); D-alanine transmembrane transport (1); D-serine transmembrane transport (1); succinate transmembrane transport (3); malate transmembrane transport (2); serine import across plasma membrane (1); folate transmembrane transport (3); serine import into mitochondrion (3); 5-aminolevulinic acid import across plasma membrane (1); pyruvate transmembrane transport (5); fatty acid transmembrane transport (10); oxaloacetate(2-) transmembrane transport (2); L-alpha-amino acid transmembrane transport (53); asparagine transmembrane transport (1); glycine import across plasma membrane (4); glycine import into mitochondrion (1); biotin import across plasma membrane (2); mitochondrial alpha-ketoglutarate transmembrane transport (1)
Aspect: biological process
Evidence codes: IBA biological aspect of ancestor; IEA electronic annotation

Genes annotated directly (6):
- ABCC1 (ATP binding cassette subfamily C member 1): involved in, IEA
- SLC16A14 (solute carrier family 16 member 14): involved in, IBA
- SLC16A4 (solute carrier family 16 member 4): involved in, IBA
- SLC16A9 (solute carrier family 16 member 9): involved in, IBA
- SLC26A7 (solute carrier family 26 member 7): involved in, IEA
- SLC6A15 (solute carrier family 6 member 15): involved in, IEA

Further genes annotated to more specific terms (103):
- A0A8W4FIG0
- ABCC5 (ATP binding cassette subfamily C member 5)
- ABCD1 (ATP binding cassette subfamily D member 1)
- ABCD2 (ATP binding cassette subfamily D member 2)
- ABCD3 (ATP binding cassette subfamily D member 3)
- ABCD4 (ATP binding cassette subfamily D member 4)
- ARL6IP5 (ADP ribosylation factor like GTPase 6 interacting protein 5)
- CLN3 (CLN3 lysosomal/endosomal transmembrane protein, battenin)
- CPT1B (carnitine palmitoyltransferase 1B)
- CPT2 (carnitine palmitoyltransferase 2)
- LOC100156775 (solute carrier family 7 member 12-like)
- LOC100156854 (monocarboxylate transporter 1)
- LOC100522735 (solute carrier family 7 member 13-like)
- LOC100523609 (cationic amino acid transporter 3)
- LOC100523732 (b(0,+)-type amino acid transporter 1)
- LOC100628233 (cationic amino acid transporter 3-like)
- LRP2 (LDL receptor related protein 2)
- LRRC8A (leucine rich repeat containing 8 VRAC subunit A)
- LRRC8B (leucine rich repeat containing 8 VRAC subunit B)
- LRRC8D (leucine rich repeat containing 8 VRAC subunit D)
- LRRC8E (leucine rich repeat containing 8 VRAC subunit E)
- MFSD12 (major facilitator superfamily domain containing 12)
- MPC1 (mitochondrial pyruvate carrier 1)
- MPC1L (mitochondrial pyruvate carrier 1 like)
- MPC2 (mitochondrial pyruvate carrier 2)
- Q15B89
- SFXN1 (sideroflexin 1)
- SFXN2 (sideroflexin 2)
- SFXN3 (sideroflexin 3)
- SLC13A2 (solute carrier family 13 member 2)
- SLC13A5 (solute carrier family 13 member 5)
- SLC15A4 (solute carrier family 15 member 4)
- SLC16A12 (solute carrier family 16 member 12)
- SLC16A3 (solute carrier family 16 member 3)
- SLC16A7 (solute carrier family 16 member 7)
- SLC17A5 (solute carrier family 17 member 5)
- SLC17A6 (solute carrier family 17 member 6)
- SLC17A7 (solute carrier family 17 member 7)
- SLC17A8 (solute carrier family 17 member 8)
- SLC1A1 (solute carrier family 1 member 1)
- SLC1A2 (solute carrier family 1 member 2)
- SLC1A3 (solute carrier family 1 member 3)
- SLC1A4 (solute carrier family 1 member 4)
- SLC1A5 (solute carrier family 1 member 5)
- SLC1A6 (solute carrier family 1 member 6)
- SLC1A7 (solute carrier family 1 member 7)
- SLC22A2 (solute carrier family 22 member 2)
- SLC23A1 (solute carrier family 23 member 1)
- SLC23A2 (solute carrier family 23 member 2)
- SLC25A1 (solute carrier family 25 member 1)
- SLC25A10 (solute carrier family 25 member 10)
- SLC25A12 (solute carrier family 25 member 12)
- SLC25A13 (solute carrier family 25 member 13)
- SLC25A15 (solute carrier family 25 member 15)
- SLC25A20 (solute carrier family 25 member 20)
- SLC25A21 (solute carrier family 25 member 21)
- SLC25A22 (solute carrier family 25 member 22)
- SLC25A26 (solute carrier family 25 member 26)
- SLC25A38 (solute carrier family 25 member 38)
- SLC25A45 (solute carrier family 25 member 45)
- SLC27A1 (solute carrier family 27 member 1)
- SLC2A1 (solute carrier family 2 member 1)
- SLC35D1 (solute carrier family 35 member D1)
- SLC35D2 (solute carrier family 35 member D2)
- SLC36A1 (solute carrier family 36 member 1)
- SLC36A2 (solute carrier family 36 member 2)
- SLC36A3 (solute carrier family 36 member 3)
- SLC36A4 (solute carrier family 36 member 4)
- SLC38A1 (solute carrier family 38 member 1)
- SLC38A10 (solute carrier family 38 member 10)
- SLC38A11 (solute carrier family 38 member 11)
- SLC38A3 (solute carrier family 38 member 3)
- SLC38A4 (solute carrier family 38 member 4)
- SLC38A5 (solute carrier family 38 member 5)
- SLC38A6 (solute carrier family 38 member 6)
- SLC38A8 (solute carrier family 38 member 8)
- SLC38A9 (solute carrier family 38 member 9)
- SLC3A1 (solute carrier family 3 member 1)
- SLC43A1 (solute carrier family 43 member 1)
- SLC43A2 (solute carrier family 43 member 2)
- SLC46A1 (solute carrier family 46 member 1)
- SLC5A12 (solute carrier family 5 member 12)
- SLC5A6 (solute carrier family 5 member 6)
- SLC5A8 (solute carrier family 5 member 8)
- SLC66A1 (solute carrier family 66 member 1)
- SLC6A14 (solute carrier family 6 member 14)
- SLC6A20 (solute carrier family 6 member 20)
- SLC6A5 (solute carrier family 6 member 5)
- SLC6A7 (solute carrier family 6 member 7)
- SLC6A8 (solute carrier family 6 member 8)
- SLC7A1 (solute carrier family 7 member 1)
- SLC7A10 (solute carrier family 7 member 10)
- SLC7A11 (solute carrier family 7 member 11)
- SLC7A13 (solute carrier family 7 member 13)
- SLC7A2 (solute carrier family 7 member 2)
- SLC7A3 (solute carrier family 7 member 3)
- SLC7A4 (solute carrier family 7 member 4)
- SLC7A8 (solute carrier family 7 member 8)
- TMEM44 (transmembrane protein 44)
- TSPO2 (translocator protein 2)
- TTYH2 (tweety family member 2)
- TTYH3 (tweety family member 3)
- UCP2 (uncoupling protein 2)
